Abnormal Sphenoid Bone Morphology MP:0000104
Mus musculus, Enrichr library MGI Mammalian Phenotype Level 4 2024

Set type: genes associated with a phenotype
Resource: http://www.informatics.jax.org/

Genes (14):
- Psph (phosphoserine phosphatase)
- Foxc2 (forkhead box C2)
- B3glct (beta-3-glucosyltransferase)
- Arl6 (ADP-ribosylation factor-like 6)
- Lmo4 (LIM domain only 4)
- Nipbl (NIPBL cohesin loading factor)
- Foxc1 (forkhead box C1)
- Fgfrl1 (fibroblast growth factor receptor-like 1)
- MORC2
- Fgfr2 (fibroblast growth factor receptor 2)
- Mn1 (Mn1 proto-oncogene, transcriptional regulator)
- Ednra (endothelin receptor type A)
- Phc1 (polyhomeotic 1)
- Hspg2 (perlecan (heparan sulfate proteoglycan 2))
